microRNA set: pyridoxine biosynthetic process (GO:0008615)
Species: Homo sapiens
Database: miEAA, GO Annotations indirect mature

microRNAs (77):
hsa-miR-2115-5p hsa-miR-1297 hsa-miR-124-5p hsa-miR-424-5p hsa-miR-1224-3p hsa-miR-6867-5p hsa-miR-510-3p hsa-miR-548z hsa-miR-1277-5p hsa-miR-548n hsa-miR-1260b hsa-miR-4477a hsa-miR-4465 hsa-miR-3200-3p hsa-miR-15b-5p hsa-miR-195-5p hsa-miR-646 hsa-miR-4735-3p hsa-miR-16-5p hsa-miR-3662 hsa-miR-508-5p hsa-miR-548ae-3p hsa-miR-26a-5p hsa-miR-125b-5p hsa-miR-342-3p
hsa-miR-302a-5p hsa-miR-1-3p hsa-miR-5195-3p hsa-miR-548e-5p hsa-miR-8067 hsa-miR-504-5p hsa-miR-548aj-3p hsa-miR-548x-3p hsa-miR-1468-3p hsa-miR-516a-3p hsa-miR-33a-5p hsa-miR-6838-5p hsa-miR-548d-3p hsa-miR-708-3p hsa-miR-548ah-3p hsa-miR-3978 hsa-miR-15a-5p hsa-miR-548c-3p hsa-miR-4639-5p hsa-miR-548j-3p hsa-miR-548an hsa-miR-4524b-5p hsa-miR-503-5p hsa-miR-33b-5p hsa-miR-548ac
hsa-miR-203a-3p hsa-miR-497-5p hsa-miR-4742-5p hsa-miR-4790-3p hsa-miR-548bb-3p hsa-miR-562 hsa-miR-545-3p hsa-miR-1260a hsa-miR-6508-5p hsa-miR-155-5p hsa-miR-3646 hsa-miR-516b-3p hsa-miR-18a-5p hsa-miR-548aq-3p hsa-miR-5692a hsa-miR-4433a-5p hsa-miR-126-5p hsa-miR-548am-3p hsa-miR-145-5p hsa-miR-140-3p hsa-miR-18b-5p hsa-miR-7162-5p hsa-miR-26b-5p hsa-miR-642b-5p hsa-miR-4524a-5p
hsa-miR-548h-3p hsa-miR-186-5p
